Complex of collagen trimers
Homo sapiens, Enrichr library Jensen COMPARTMENTS

Set type: proteins located in a subcellular compartment
Resource: http://compartments.jensenlab.org/

Genes (20):
COL4A4, LUM, COL5A2, COL7A1, COL8A1, COL4A3, COL6A3, COL4A5, COL1A2, COL2A1, COL6A1, COL4A6, COL1A1, COL5A1, COL3A1, DCN, COL11A1, COL5A3, COL4A1, COL4A2
